Organism: Homo sapiens
Source: miEAA, NPInter mature

microRNAs (83):
hsa-miR-103a-2-5p, hsa-miR-106a-3p, hsa-miR-106b-3p, hsa-miR-1224-3p, hsa-miR-129-2-3p, hsa-miR-129-5p, hsa-miR-130a-3p, hsa-miR-130b-3p, hsa-miR-134-5p, hsa-miR-136-3p, hsa-miR-143-3p, hsa-miR-146a-3p, hsa-miR-146b-5p, hsa-miR-149-3p, hsa-miR-154-3p, hsa-miR-15b-5p, hsa-miR-16-1-3p, hsa-miR-181b-3p, hsa-miR-186-3p, hsa-miR-18a-3p, hsa-miR-192-3p, hsa-miR-193b-3p, hsa-miR-195-3p, hsa-miR-202-3p, hsa-miR-20b-3p,
hsa-miR-211-3p, hsa-miR-215-5p, hsa-miR-216a-3p, hsa-miR-22-3p, hsa-miR-301a-3p, hsa-miR-301b-3p, hsa-miR-302a-3p, hsa-miR-302b-3p, hsa-miR-302d-3p, hsa-miR-302e, hsa-miR-3064-3p, hsa-miR-3118, hsa-miR-3167, hsa-miR-320b, hsa-miR-320c, hsa-miR-320d, hsa-miR-330-3p, hsa-miR-338-3p, hsa-miR-33a-3p, hsa-miR-33b-3p, hsa-miR-3666, hsa-miR-372-3p, hsa-miR-373-3p, hsa-miR-374c-5p, hsa-miR-376b-3p,
hsa-miR-379-3p, hsa-miR-384, hsa-miR-424-5p, hsa-miR-4262, hsa-miR-4295, hsa-miR-4429, hsa-miR-452-3p, hsa-miR-454-3p, hsa-miR-4676-3p, hsa-miR-4735-5p, hsa-miR-487a-3p, hsa-miR-493-5p, hsa-miR-494-3p, hsa-miR-497-3p, hsa-miR-503-3p, hsa-miR-519d-3p, hsa-miR-520a-5p, hsa-miR-520b-3p, hsa-miR-520c-3p, hsa-miR-520d-5p, hsa-miR-520e-3p, hsa-miR-526b-3p, hsa-miR-543, hsa-miR-6504-3p, hsa-miR-665,
hsa-miR-7153-5p, hsa-miR-760, hsa-miR-876-5p, hsa-miR-892c-3p, hsa-miR-9-5p, hsa-miR-92b-3p, hsa-miR-93-3p, hsa-miR-96-5p

microRNA set: NONHSAG009769
